TRAPP complex
Xenopus laevis, Gene Ontology annotations

A large complex that acts as a tethering factor involved in transporting vesicles from the ER through the Golgi to the plasma membrane. A TRAPP (transport protein particle) complex has a core set of proteins which are joined by specific subunits depending on the cellular component where a given TRAPP complex is active.

Identifier: GO:0030008
Synonyms: transport protein particle; transport protein particle complex
Parent terms: is a vesicle tethering complex; is a intracellular protein-containing complex
Child terms with annotated genes: TRAPPII protein complex (2)
Aspect: cellular component
Evidence codes: IEA electronic annotation

Genes annotated directly: part of, IEA (6):
- trappc1.L (trafficking protein particle complex subunit 1 L homeolog)
- trappc1.S (trafficking protein particle complex subunit 1 S homeolog)
- trappc3.S (trafficking protein particle complex subunit 3 S homeolog)
- trappc3l.L (trafficking protein particle complex subunit 3L L homeolog)
- trappc4.S (trafficking protein particle complex subunit 4 S homeolog)
- trappc5.L (trafficking protein particle complex subunit 5 L homeolog)

Further genes annotated to more specific terms (2):
trappc10.L, trappc10.S
